Organism: Homo sapiens
Source: Alliance of Genome Resources disease annotations
Evidence codes: IAGP association of genotype and phenotype

Associated genes (2):
- CNTNAP2 (contactin associated protein 2): implicated, IAGP PMID:18987363
- TM4SF20 (transmembrane 4 L six family member 20): implicated, IAGP

Disease: specific language impairment
A language disorder characterized by difficulty in language acquisition despite otherwise normal development and in the absence of any obvious explanatory factors.
Identifier: DOID:0060244
Synonyms: specific language disorder; specific language disorders
Parent terms: is a Language Development Disorders
